GO term: UDP-N-acetylglucosamine transmembrane transport
Species: Candida albicans SC5314
Database: Gene Ontology annotations
Description: The process in which UDP-N-acetylglucosamine is transported across a membrane.
Identifier: GO:1990569
Parent terms: is a pyrimidine nucleotide-sugar transmembrane transport
Aspect: biological process
Evidence codes: IBA biological aspect of ancestor

Genes annotated directly (1):
- YEA4 (Yea4p): involved in, IBA
